# CLOCK (clock circadian regulator)

Organism: Homo sapiens
Source: ChEA3 tissue library, other lower GI
Content: genes co-expressed with the factor in samples of this tissue

Co-expressed genes (300):
LTN1, TMEM106B, AFF4, DIS3, MED13, XPO4, TRIM33, AKAP11, PHC3, LATS1, PTAR1, ATF2, RC3H1, PCNX4, PLEKHA8, MKLN1, MARCHF7, RASA1, TENT2, IPO11, MON2, RANBP2, SNX13, TASOR, MAP3K7,
BRAF, ZFX, UBR3, RLIM, CEP120, ZYG11B, PTPN4, PDS5A, TMED8, KATNAL1, RB1CC1, MIB1, HACE1, USP45, NHLRC2, PIK3C2A, CHD1, USP37, NCBP1, PRKD3, ZNF17, FRS2, ZBTB41, EPC2, ZMYM2,
PPIP5K2, RC3H2, PIAS2, ZFP28, ZNF441, UBE3A, CRYZP1, CAPN7, WDR36, SMAD4, HCFC2, SCFD1, KLHL7, FHIP2A, FBXL4, ATP11C, ZBTB11, EIF2AK2, FER, ZNF148, PIK3CA, SMARCAD1, CAMSAP2, SP3, AQR,
CHML, WDR41, ZNF780B, HAUS6, UBR1, MAP3K2, PIK3C3, ACAP2, ZNF644, MANEA, RSPRY1, UBXN2B, RICTOR, TPP2, TRIP11, QSER1, ITCH, UBA6, ZNF81, ZNF12, RAB3GAP2, NEDD1, OSBPL8, SMAD5, SOS1,
LNPEP, FBXO30, ZBTB44, STRN, GNPDA2, MINDY3, SMCHD1, TRAPPC11, ZNF207, KANSL1L, SLC35A5, SLC30A6, DZIP3, PRKCI, RNF138, HECTD1, ZNF654, GPR180, MAPK8, RUFY2, FKTN, SNX14, NUP58, BRWD1, TMEM184C,
TRIM23, KLHL9, ICE2, VPS54, BLTP3B, MED23, TNKS2, ALG10B, TRPM7, RB1, ZNF510, SKIC3, MFAP3, GUF1, RBM27, MAP4K3, NMD3, CACUL1, MATR3, YTHDC2, SMC6, ZBTB33, TNKS, STAG1, ATXN7,
ASB4, ZFYVE16, CHM, ZNF354C, LIN54, NUFIP2, MFN1, DCUN1D1, IDE, ZNF638, MEX3C, OR11A1, BTBD1, RPRD1A, BRWD3, FNIP1, MRPS30, ATR, PRMT3, G3BP1, SCYL2, TOGARAM1, SLC30A7, TAF2, NCOA3,
EXOC5, POT1, TAS2R14, ZZZ3, ZNF484, ADAM17, NAA25, SENP6, INTS2, ZNF254, WWC2, CHIC1, HNRNPLL, ZNF800, ATP7A, PIGN, RBM26, CACNA2D1, CEP85L, UBE4A, ZNF41, USP33, HECTD2, APLF, GPBP1,
ANGEL2, ADAM10, MAP4K5, ATAD2B, DICER1, RELCH, KLHL11, CANX, LRP6, ZFR, ZNF260, TBCEL, ZNF736, ZNF37A, DGKH, BCLAF1, CDH12P2, RYK, PPP6R3, RNGTT, CDC27, STAG2, NFAT5, ZFYVE9, MOSPD2,
KTN1, ATRX, SPAG9, RBAK, TNPO1, TOP2B, SEC24B, ATAD1, SMARCA5, ZC3H11A, ZNF780A, G2E3, MSL2, WDR26, PJA2, WASHC4, DNAJB14, BMPR2, INTS8, SOCS4, SLC36A4, BNIP2, COG6, ZNF678, RALGAPB,
PAPOLA, GGNBP1, TOPBP1, EPS15, VCPIP1, BPNT2, ARL5A, LNPK, PRDM5, AEBP2, KPNA4, RLF, ERGIC2, PHF20L1, CCNC, HSPA13, CDC73, OXR1, PUS7L, CUL3, CCNT1, N4BP2L2, MTX3, PSME4, ICE1,
AHCTF1, ZNF75D, TRPC1, USO1, ZNF25, WAPL, ATF7IP, TRAPPC8, TCF12, DLG1, LARP4, SCAF11, MTMR6, POLR2M, FBXO38, RIF1, APPL1, RPS6KC1, GULP1, APPBP2, ZMYM1, LECT2, FBXL3, ETAA1, ZBTB24
